WAY-298110
Homo sapiens, Probes & Drugs

Targets (11):
- ALDH1A1 (aldehyde dehydrogenase 1 family member A1): biochemical pActivity 4.6
- CASP1 (caspase 1): biochemical pActivity 4.9
- CASP7 (caspase 7): biochemical pActivity 4.8
- HPGD (15-hydroxyprostaglandin dehydrogenase): biochemical pActivity 4.5
- HSD17B10 (hydroxysteroid 17-beta dehydrogenase 10): biochemical pActivity 4.6
- IMPA1 (inositol monophosphatase 1): biochemical pActivity 5.0
- KDM4E (lysine demethylase 4E): biochemical pActivity 4.6
- NPC1 (NPC intracellular cholesterol transporter 1): biochemical pActivity 5.55
- RAB9A (RAB9A, member RAS oncogene family): biochemical pActivity 5.8
- SMN1 (survival of motor neuron 1, telomeric): biochemical pActivity 4.75
- TP53 (tumor protein p53): biochemical pActivity 4.95
